Signature: Lymphoma_Jenner03_279genes
Species: Homo sapiens
Database: GeneSigDB
Description: Fig. 8.ÿDetail of the proliferation signature. This gene expression signature is enriched for genes involved in cell proliferation (names in red) and RNA maturation and splicing (names in blue). These genes are most strongly expressed in pre-B cell and GC B cell-derived tumors.
Tissue: Lymphoma
Study organism: Human
Platform: Custom cDNA Array
Source paper: PMID 12925741, Figure81

Genes (153):
ABCD4, ACAT2, APLP1, BCL7B, BRCA1, CASP7, CBX1, CCNA2, CCNB1, CCNB2, CCNK, CCT4, CD81, CDC5L, CDC6, CDK2, CES2, CHAF1B, CHD3, CHEK1, CKS2, CLCN6, CPSF6, CSE1L, CTBP1,
CUL4A, DARS1, DAXX, DDR1, DDX17, DLG1, DNAJC3, DNASE1L1, DR1, DVL2, EEF1E1, EIF4A2, ELAVL1, EZH2, FKBP5, FUS, GABPA, GALNT1, GALT, GM2A, GMFB, GMPS, GNG10, GRIK3, GTF2F2,
GTF2H3, GTF2I, H2AX, HCFC1, HIF1A, HMGCR, HMMR, IDI1, KIF5B, LBR, MAD2L1, MAP3K7, MATR3, MAX, MCM3, MCM4, MCM5, MDM4, MEF2A, MRPL3, MTR, MYBL2, NAP1L1, NAP1L4, NASP,
NCK1, NDUFV2, NFYA, NFYB, NMT1, NR4A3, NSMAF, NUCLEOLIN, NUDT1, NUP153, OIP5, PABPN1, PCLAF, PCNA, PIK3R1, PNN, POLE, PPP2CA, PPP2R5C, PRDX1, PRKCH, PSMA6, PTMA, RAD51, RANBP1,
RBBP4, RBBP6, RBBP8, RBM10, RBM3, RBMX, REG1B, RFC1, RFC3, RFC4, RFC5, RNPS1, RPA1, RPL13, RPL15, SAE1, SATB1, SERPINE2, SET, SF3A1, SF3A3, SLC16A1, SMARCB1, SMS, SNRPB2,
SNRPF, SNRPG, SNRPN, SOS1, SOX3, SP3, SRP9, SRPK1, SSRP1, STIP1, TARDBP, TCF12, TFDP1, TIA1, TNFSF11, TOPBP1, TPP2, TRIO, TSN, U2AF1, UBE3A, UGCG, XPO1, YY1, ZBTB14,
ZNF22, ZNF273, ZNF43
